# ureidoglycolate lyase activity

Organism: Escherichia coli K-12
Source: Gene Ontology annotations
Aspect: molecular function
Evidence codes: IBA biological aspect of ancestor; IDA direct assay; IEA electronic annotation

Catalysis of the reaction: (S)-ureidoglycolate = glyoxylate + urea.

Genes annotated directly (1):
- allA (ureidoglycolate lyase): enables, IDA PMID:10601204; IDA PMID:19935661; IDA PMID:24107613; IEA; 1 more

Identifier: GO:0050385
Parent terms: is a amidine-lyase activity
